Organism: Danio rerio
Source: Gene Ontology annotations
Aspect: cellular component
Evidence codes: IBA biological aspect of ancestor

Genes annotated directly (2):
- casp10 (caspase 10, apoptosis-related cysteine peptidase): part of, IBA
- fadd (Fas associated via death domain): part of, IBA

GO term: CD95 death-inducing signaling complex
A protein complex formed upon binding of Fas/CD95/APO-1 to its ligand. The complex includes FADD/Mort1, procaspase-8/10 and c-FLIP in addition to the ligand-bound receptor.
Identifier: GO:0031265
Synonyms: CD95 death-inducing signalling complex; CD95 DISC; Fas death-inducing signaling complex
Parent terms: is a death-inducing signaling complex
